Organism: Saccharomyces cerevisiae S288C
Source: Gene Ontology annotations
Aspect: biological process
Evidence codes: IDA direct assay

Genes annotated directly (1):
- RCF2 (Rcf2p): acts upstream of or within, IDA (occurs in mitochondrial inner membrane; has input SGD:S000218109) PMID:38508182; IDA (occurs in mitochondrial inner membrane; has input SGD:S000218111) PMID:38508182

Further genes annotated to more specific terms (41):
TIF1, RPT1, CCL1, AIM21, DST1, RPT5, DUO1, NAP1, TDA2, GCN4, SPC19, TIF2, THO1, RPT3, SED5, DED1, BIM1, ESS1, ASK1, SPT16, HSK3, CDC33, DAD2, RPT4, RPT6,
DAD4, DAM1, TIF4631, DAD1, KIN28, DAD3, VPS45, SUB1, POB3, TIF4632, SPC110, SPC34, SLY1, MIC27, DBP1, SGF73

GO term: positive regulation of protein-containing complex assembly
Any process that activates or increases the frequency, rate or extent of protein complex assembly.
Identifier: GO:0031334
Synonyms: up regulation of protein complex assembly; up-regulation of protein complex assembly; upregulation of protein complex assembly
Parent terms: is a regulation of protein-containing complex assembly; is a positive regulation of cellular component biogenesis; is a positive regulation of cellular component organization
Regulates: positively regulates protein-containing complex assembly
Child terms with annotated genes: positive regulation of protein polymerization (15); positive regulation of protein oligomerization (2); positive regulation of SNARE complex assembly (3); positive regulation of RNA polymerase II transcription preinitiation complex assembly (12); positive regulation of formation of translation preinitiation complex (7); positive regulation of Atg1/ULK1 kinase complex assembly (2)
